anterior cortical nucleus
Homo sapiens, Harmonizome dataset Allen Brain Atlas Prenatal Human Brain Tissue Gene Expression Profiles

Set type: tissue
Association: gene-tissue associations by differential expression of gene across tissues
Measurement: gene expression by microarray

High expression (555):
GABRA6 LANCL2 SHISA5 MBLAC1 PLK5 ENTPD6 MEPE NNAT ESR1 CPT1C TFR2 ADAM29 OR10H1 CHST8 CRTAM DEFB135 RASAL1 DBNDD2 POLE4 PRKCG CUBN CA11 ZCCHC12 LOC100129831 ARRDC2
FBXL22 PIM3 USP26 DEDD2 TRAPPC5 STK16 GABRD MAOA POSTN KRT18P55 KHDC3L FEZF1 PRPS1 KANK3 KLHL40 MAP3K5 ALB ALKAL1 LILRA3 ZNF488 ST6GALNAC6 TMEM160 CCDC85B FGF16 TMEFF2
GBA1LP FAM216B KCNG1 SLC30A3 SPDYA PLB1 HSD11B1L OR10G3 GSG1 SLITRK3 GABRE GJD3 PRR7 GTPBP6 GRAMD4 TCP10L3 TIRAP ARHGAP22 TACR2 CEBPA AOC2 RAB24 PRKCA AIPL1 BDH1
TRIM7 UCN MLLT1 CRMA CDIPTOSP POPDC2 CRELD1 EI24 LMNTD2 BLCAP IQCC MBOAT7 PCDH11Y IL11 ICAM5 MMP10 SQSTM1 NR2F2 DUSP5 SLCO1B7 GLRA3 VWC2 NOL12 DUSP9 SAG
FCRLB HPCA MESP1 PLPP7 ACOT2 IL18RAP CHLSN PLA1A ZCCHC18 WFDC5 PTGER4 CHRM3 KDM7A-DT ESPN EHBP1L1 VIPR1 DDN NMUR1 CACNG5 UFSP1 NDUFA11 KIAA1191 TOLLIP PNPLA6 ABCA17P
PLPPR2 SPEF1 OC90 MS4A8 SOWAHA ZNF215 SHISAL2A COA7 IL2RB ADI1 PAGE4 LIPI APBA2 LORICRIN TGFA FAM225A TMEM63B CIAO3 GLYATL1 TSLIG3C KLHL31 CTCFL PYCR3 AP1G2 CHMP1A
ADH1A PIERCE1 KCTD15 SEMA4F LEUTX NATD1 B4GALT6 RGS14 PRNP GPR61 DIO3 C2CD2L HNF1B RAB1B GLYATL1P4 TMEM205 HSPBP1 PNMA8B GLB1L3 TRIM17 C20orf204 TTLL11 SPRR2G CCDC87 LINC00608
NR5A1 SUSD4 STX17-AS1 CMTM4 PRLR PTPRN EXOC3L4 ABHD8 OR4D9 SMYD3 CDC42BPB PRMT7 SMIM10L2B RAMP2-AS1 CABP2 TRIM48 OR9Q2 IGSF10 DACH2 NCALD FAM151B CYP2A6 SPRYD3 SNORC LOC392145
LOC100287525 ZIC2 CACNA1G PWWP3B SCAMP5 INHBC ANKRD54 TMEM234 MTMR7 LOC728743 OPRM1 MAL2 ATP6V0A1 NRN1 FER1L6-AS2 MOSMO SLC60A1 BFSP1 FGL1 M1AP CACNA1H PSD4 TCP10L ZFYVE28 POR
C12orf71 TMED3 CASK ABHD14A LOC100288911 HLA-DQB2 RNF212 SST STK32C POP7 NEGR1 TXLNB CFHR5 AFF2 KLK4 CCL18 MZT2B CFD ACAP1 FBXW5 ATP4B LOC730098 ZDHHC16 TAF6L SAA4
MAGIX RRAD MRPL55 KSR1 TMEM54 SLC39A3 LAMTOR1 AARS1 SLC25A14 GPR37L1 HOXB6 ZIM2 L3MBTL1 SELENOM PTPN5 SPINDOC CRTC1 PAQR4 SLC46A2 ADAMTS20 OLIG3 CYP4X1 GBA1 DECR2 GFUS
GET3 ASPSCR1 FAM131A SULT1A1 PGPEP1L SIGLEC15 XRCC3 FAAP24 VPS37C KLHL36 NPTN PAK6 GSTM3 MIR7-3HG METTL26 KRT18 PTPRE FAM163A ETFB ASCL4 TLL1 GYS2 FAM153A FEZ1 MMP17
GUCY1B1 MARCHF9 ETV2 MANEAL OR2Z1 P2RY6 RAB36 COQ7 GPR52 PRRT1 C2orf80 AKAP14 TMEM259 KRT18P65 FYRD1 ARFGAP1 DPM2 KRTAP3-3 EGLN2 FLT3 MATK VWA5A ERMARD TMEM132E BHMT
IQSEC2 ATOH7 HAX1 MEG3 SPINT2 CRLF1 IFITM10 LOC729732 MICB ATXN7L3B KLHL11 PLCB1 P2RX2 SNCA KAAG1 ADH1C VAMP2 CYP7A1 LOC93622 RIPPLY3 TNFRSF10B SLC4A3 PDE4DIP DIPK1B COA3
ACTL8 ARHGAP36 TSKS SRSF8 ZNRF4 SLC7A4 SLIT2 SCARF2 EGR4 ADGRG5 PTGER3 MARCHF1 GABRG2 KCTD2 LINC00479 IFFO2 DNASE2B R3HCC1 CFTR HLA-DRA OLFM1 PLXNA1 HCAR3 KSR2 LRRC73
ASPHD1 SLC22A17 SULT1A2 PLA2G5 NPB NRSN2 DOC2A POLR3K TEKT5 CAMK1G B3GNT1 EDIL3 NEK8 PDXP SSBP4 GEMIN8P4 LOC375196 WNT8B PCDH17 C1orf159 CIMAP1A EXTL1 SCUBE3 ABCC5 ART4
CALM3 C1QL4 NAXD B4GALT2 KLHL2 PEG10 ECEL1 SLC1A6 CFAP95 SNCB C1QTNF9B PSTK ANKRD65 FCSK MFSD12 DNAH2 PPM1N TPRG1 PPP1R16A CCK YPLR6490 HLA-DQB1 APBA1 CADPS2 MET
RXFP1 SPSB2 PLP1 CHID1 COL25A1 SERPINB10 SRC B9D1 ITPKC UBE2E3 SSTR1 AP2S1 SMIM29 SHC3 SLC22A3 MAST3 PDE2A PRKACG RNASEL PHLDA3 RBP5 S100G ATP6V0B WNT10B NEBL
NADK DEAF1 GCNT3 ACTA1 FAM225B VARS2 LOC653513 CORT GRIN3B SGTA WNT6 SERTM1 SNRNP25 AHSG TMEM130 HSF4 SLC24A4 INGX FGD1 FGF14 APBB1 RABL2A CELF3 SNX32 SULT1A4
KCNJ1 SPACA9 PYDC1 EIPR1 PCDH20 CNTNAP4 KCNH3 MSANTD2 SLC30A2 XXYLT1 CAMK2A SYCE1L GPRIN2 ARMH3 PAX9 CHRNB4 PDE1B CRHR1 STAMBPL1 LRRIQ3 STUB1 RSPH9 TTTY21 C11orf97 REPS2
CUL7 CFAP47 SLC51B LRPAP1 DNMT3L ATP13A2 PASD1 SAP130 TRAPPC14 TREH BMPER MRPS27 TGM3 GGT7 LINC00937 CLTB TMEM38A CRIM1 CDK16 CT47A11 KBTBD6 NOTUM DPCD CCN3 IGHMBP2
SACK1F ATMIN TMEM222 TRIM51EP RUSF1 FAM238C IGSF1 ARHGEF33 CMBL AGBL3 LRTM2 HCN4 ACVR2A LGALS14 CRELD2 DEFA5 ACOT12 TMEM154 RASEF B3GNT4 SLCO4A1 CAMK2B MANBAL MOSPD3 IRF1
TNFAIP2 LIMS2 PRUNE1 FBXL9P TRIM51G

Low expression (535):
MIS12 LIMS1 BRWD3 NFATC3 SINHCAF PHF3 TMEM245 RNF213 TDRP FASTKD1 WASHC4 STMP1 KIZ PMEPA1 ZNF800 NUP37 CEP97 NAIP CCAR1 ATP7A MMUT KIN TES ECI2 BACE2
ITGB1 ZNF491 WNT3 DECR1 BROX TSPAN6 SMAD5 CD93 ZNF549 STT3A TNFRSF8 FERMT2 NCAPD2 OFD1 KCTD20 HVCN1 SEC11A RTRAF TFRC LAMA5 ATXN7 GOLGA6L5P SUGT1 CEP70 VEZF1
SRP72 ULK4P3 FLT1 NAA50 WDR36 CCNE2 TMEM220 CHD9 KRABD5 GPATCH8 SMG1P1 ST13P18 ARL14EP KIAA0319L DDX6 ZNF83 GBP7 PHF10 RSRC2 ST13P2 ZSCAN29 ECRG4 FLVCR1 C17orf75 ADCY7
ZC3H8 MXI1 ZNF615 SLC26A2 VAMP3 GOLGA8J PLA2G1B NPAT ANKRD22 H1-2 POU3F2 SMG1 SNTB2 DNMT3A LRP4 PBDC1 GSTM2 MTR UBE2G2 GUSBP11 LOC442293 SLC25A20 STK10 RGPD4 ZBED3
SCARNA17 TSEN15 H6PD LOC341378 SLC31A1 YBEY GSTM2P1 IMPA2 TBC1D19 CLIC4 LOC729088 LCA5 BDP1 PRRG3 PRDM1 RNF135 TBL1XR1 RTCB MALT1 NKTR ZNF442 ZRANB1 ZNF100 FRMD6 PECAM1
TCEAL9 ST13 VWA8 GCSH SUGT1P1 MAPKAPK3 FANCC NUCLEOLIN BFAR GSTO1 AGO2 JPX MAP4K5 ROBO4 TM4SF1 HGSNAT C6orf62 STX2 ZNF664 KDM5A CCDC47 PRKAA1 MPPED2 ZNF763 KIAA1958
NSRP1 ZNF234 POLD3 CLPX RANBP2 REEP3 BCLAF3 SEPTIN2 MACF1 SMAD2 TLE3 INPP5D CEP63 TAF3 RBM41 PMM2 M6PR RAB2B UBE4A KRABD2 POGLUT2 USP6NL ZC3H12C RBM25 RAB9A
SYTL3 KDELR1 NEK3 NBPF15 CT62 TICAM1 CCDC42 CCDC102B FKBP15 POM121L9P ZNF528 NTPCR STRN HLTF GGA2 NEK11 ZNF334 KLHL20 PPM1A PPP2R5C ARMH4 H3C6 TRMT10B ATP8B1 SKA2
SMIM20 KTN1 CSNK1A1P1 APPL1 NBPF8 ABHD14B LRRC37A16P TRAPPC6A ZNF366 ATP7B BTBD7 CBX3 PON1 PTGR2 LMNB1 JAM2 HCG18 PLA2G7 LOC100287728 FAS MAN2A1 DRAM1 MIER1 VPS54 HUS1
ANKAR MYO1F HNRNPA3 SPOPL ACOX1 G3BP1 WDFY2 AEBP2 C5orf22 FOXL2 TEFM SEPTIN7 ZNF600 ZNF227 PLCL1 NLK HIPK1 MMEL1 FOXP1 MAPK1IP1L L3HYPDH GOLGA4 TRIM59 MTMR9LP RNF168
IWS1 TMED7 ADM UTP23 SLMAP H1-3 SNAI2 NOSTRIN RPS13 PROSER1 SORBS3 NBPF10 QSER1 PPP1CC MKLN1 GXYLT1 ODAM NAA35 ALMS1P1 ERICH1 GPR65 FNTA ST13P1 CFLAR TEAD2
LOC90834 RASSF2 STYXL1 DDX3X ST13P4 CEP290 SNX1 NAG18 HIGD2A SEC14L1 CRBN PCDHGA2 LOC646719 EIF2B3 GOLGA2P3Y RPL11 PHF6 ZFP37 NAPRT RABGEF1 AGA LIPG SMA4 ZBTB43 NINL
RNF111 CFL2 ZNF443 DDX52 EIF3A COL9A3 UBE2D3 MYH9 ZNF568 CDK12 PPP4R1 UBXN7 ATF6 FLVCR2 SAT1 RAB9BP1 DCBLD2 DHRS4 SLC12A2 TAL2 WASL ETHE1 GIMAP8 POLA2 LSG1
TMSB15B OR10A4 CCDC138 MSRB3 EVC2 LIAS ZNF318 RICTOR CTPS2 C18orf54 LHFPL1 LOC729915 BCLAF1 PPP1R12A HNRNPA3P1 WDR20 TMEM87A LRATD2 NAA16 GYPA LOC338620 ZNF812P AS3MT MRPL42 GINS2
TSLP MGARP FERMT1 PYGO1 BCL6B DCLRE1C LCN2 SPINK8 ZNF708 RANGRF ROCK1 CLEC7A SLC71A2 APIP ECSCR JMY LMAN1 ERC2-IT1 SLC16A5 FGFR1OP2 ZNF195 ZNF217 PDIA5 LAG3 ZNF678
CARF IFT25 CNTLN SNRPEP4 SLC4A1 BACH1 CTAGE10P ANXA2P3 CYP20A1 TET3 SP100 PCBD2 SENP6 REPIN1 PFN4 LLPH DLL4 SMNDC1 ZBTB10 HEMGN RASA2 DPH6 ARSD HUNK SLK
KATNBL1 FOXO3 STH SLC40A1 SEPTIN10 MED11 TMEM33 ZFP69B FYCO1 ZNF22 INSIG2 LRP6 CYP2F1 EPHA4 MIX23 KMT2C CNBP ZNF660 MTARC1 MLLT10 CHURC1 CYREN PFKFB3 LOC79999 TMEM98
CT55 UBR5 ZNF426 SETD2 LOC441455 CSNK2A1 PARP14 GUSBP2 TTC3 SPATA25 LOC440181 RNF130 OBI1 ERCC6L2-AS1 MCM8 ABCG2 MASP1 SYNRG TRIP4 SYT2 PLAU ARHGEF3 DNAJC2 TWF1 FSAF1
ALPK2 EPB41L5 ZNF726 RPL23AP7 HHEX SAP30L ZCCHC10 SNX5 GUSBP1 ZNF189 CIRSR ZNF232 ZCCHC8 ZNF654 H2BW2 FLJ44635 CAVIN1 POMP RPS25 RNPC3 PDCD7 MFNG BMPR1A TMEM174 UBE2R2
SYCE3 SETP10 MTBP ARL13B SAMD4B PRDX4 DEFB114 HNRNPA1L2 RPS20 ZNF688 TOB2 TARS3 GATA3 NCOA3 BCOR UBE2W TCF3 TRIM36 ETAA1 ZNF638 DNAI2 TSKU SLC47A2 PAPOLA PLS1
MRPL51 GHRLOS TRIM63 SYPL1 INTS6 SASH3 LOC646626 ZNF211 SDCBP SPSB1 TRIM21 CCDC127 LOC100132658 ZFX DDHD2 RNASE1 STAP2 EPB41L4A MAPK1 CTNND1 ARID2 CDH11 TNPO1 RBPJ PLIN2
CNTRL TNKS RHOG COPG2 ZNF701 LRP5L RSAD2 TATDN1 GUSBP3 GOLIM4
